Set: cutis
Species: Homo sapiens
Database: Harmonizome dataset GeneRIF Biological Term Annotations
Set type: biological term
Association: gene-biological term associations from literature-supported statements describing functions of genes
Measurement: association by literature curation

Genes (10):
ATP6V0A2, EFEMP2, ELN, FBLN5, GGCX, GNAS, ITGB4, LTBP4, PYCR1, RIN2
